Set: cell cycle slow early emb WBPhenotype:0001119
Species: Caenorhabditis elegans
Database: WormEnrichr library Phenotypes WormBase 2018
Set type: genes associated with a phenotype

Genes (49):
- apn-1 (Apurinic-apyrimidinic endonuclease)
- atad-3 (ATPase family AAA domain-containing protein 3)
- bub-3 (Mitotic checkpoint protein bub-3)
- C40H5.8 (pseudo)
- cdk-1 (Cyclin-dependent kinase 1)
- cin-4 (DNA topoisomerase-like protein cin-4)
- cyb-3 (G2/mitotic-specific cyclin-B3)
- dut-1 (dUTP diphosphatase)
- dyrb-1 (Dynein light chain roadblock)
- F33D11.10 (RNA helicase)
- hcp-1 (HoloCentric chromosome binding Protein)
- hcp-2 (HoloCentric chromosome binding Protein)
- hel-1 (Spliceosome RNA helicase DDX39B homolog)
- hpo-41 (pseudo)
- icap-1 (Integrin Cytoplasmic domain-Associated Protein homolog)
- ify-1 (Securin-like protein)
- K08E5.4 (pseudo)
- klp-7 (Kinesin-like protein)
- lrr-1 (PIF1/LRR1 pleckstrin homology domain-containing protein)
- mcm-7 (DNA replication licensing factor MCM7)
- memi-3 (MEiosis-to-MItosis transition associated)
- npl-4.1 (Nuclear protein localization protein 4 homolog 1)
- npl-4.2 (Nuclear protein localization protein 4 homolog 2)
- nsun-1 (26S rRNA (cytosine-C(5))-methyltransferase nsun-1)
- nud-1 (Nuclear migration protein nudC)
- pcn-1 (Proliferating cell nuclear antigen)
- plk-1 (Serine/threonine-protein kinase plk-1)
- pri-1 (DNA primase small subunit)
- pri-2 (DNA primase large subunit)
- puf-3 (PUM-HD domain-containing protein)
- pygl-1 (Alpha-1,4 glucan phosphorylase)
- rack-1 (Small ribosomal subunit protein RACK1)
- ran-1 (GTP-binding nuclear protein ran-1)
- rfc-1 (Replication factor C subunit 1)
- rnr-1 (Ribonucleoside-diphosphate reductase large subunit)
- rnr-2 (Ribonucleoside-diphosphate reductase small chain)
- rpa-1 (putative replication factor A 73 kDa subunit)
- rpb-11 (putative DNA-directed RNA polymerase II subunit RPB11)
- rpn-3 (26S proteasome non-ATPase regulatory subunit 3)
- san-1 (BUB1 N-terminal domain-containing protein)
- sas-6 (Spindle assembly abnormal protein 6)
- sds-22 (Protein phosphatase 1 regulatory subunit SDS22 homolog)
- sgo-1 (Shugoshin)
- syf-1 (Pre-mRNA-splicing factor SYF1)
- top-2 (DNA topoisomerase 2 top-2)
- uba-1 (E1 ubiquitin-activating enzyme)
- ZK1127.5 (putative RNA 3'-terminal phosphate cyclase-like protein)
- zyg-1 (putative serine/threonine-protein kinase zyg-1)
- zyg-11 (Early embryogenesis protein zyg-11)
